G protein-coupled GABA receptor complex
Homo sapiens, Gene Ontology annotations

A protein complex which is capable of G protein-coupled GABA receptor activity. In human, it is usually a heterodimer composed of GABA-B receptor subunits 1 and 2.

Identifier: GO:1902712
Synonyms: G-protein coupled GABA receptor complex
Parent terms: is a G protein-coupled receptor dimeric complex; is a GABA receptor complex
Aspect: cellular component
Evidence codes: IEA electronic annotation; IPI physical interaction

Genes annotated directly (2):
- GABBR1 (gamma-aminobutyric acid type B receptor subunit 1): part of, IPI PMID:24305054; IEA
- GABBR2 (gamma-aminobutyric acid type B receptor subunit 2): part of, IPI PMID:24305054
